Organism: Gallus gallus
Source: miRDB v6.0
Method: targets predicted by MirTarget, scored from 50 to 100; a score above 80 is most likely real

Predicted targets, score 80 to 90 (7):
- C19orf12 (C19orf12 homolog)
- FSTL4 (follistatin like 4)
- KIAA0319L (KIAA0319 like)
- RRP1B (ribosomal RNA processing 1B)
- SGIP1 (SH3 domain GRB2 like endophilin interacting protein 1)
- SMCO4 (single-pass membrane protein with coiled-coil domains 4)
- STRN3 (striatin 3)

Predicted targets, score 90 to 100 (4):
FDFT1, GPAM, GPR12, PPP1R3C

Transcript models since retired from RefSeq, score 80 or more (14):
- XM_003642212
- XM_015291105
- XM_015291103
- XM_015288991
- XM_015288966
- XM_015291110
- XM_015291102
- XM_015293990
- XM_015293994
- XM_015291111
- XM_015288992
- XM_015291104
- XM_015291107
- XM_015291112

microRNA: gga-miR-454-5p
